# male fan morphology variant

Organism: Caenorhabditis elegans
Source: WormBase phenotype annotations

Any variation in the form, structure or composition of the flattened structure extending laterally at the extreme tip of the adult male consisting of nine pairs of sensory rays that lie within a web-like cuticle compared to control.

Genes whose perturbation gives this phenotype (11):
- adt-1 (A disintegrin and metalloproteinase with thrombospondin motifs adt-1;Peptidase M12B domain-containing protein): (allele) WBPaper00005189
- aspm-1 (Calponin-homology (CH) domain-containing protein): (RNAi) WBPaper00031929
- cuti-1 (Protein cuti-1): (RNAi) WBPaper00033062
- mab-10 (NAB transcription cofactor mab-10): (allele) WB:WBVar00143858
- mab-17: (allele) WB:WBVar00144607
- mab-25: (allele) WB:WBVar00000569
- mab-7 (Protein male abnormal 7): (allele) WB:WBVar00144142
- ned-8 (Ubiquitin-like protein NEDD8): (RNAi) WBPaper00004363
- uba-1 (E1 ubiquitin-activating enzyme): (RNAi) WBPaper00032030
- unc-62 (Homeobox protein unc-62): (allele) WB:WBVar00143365
- unc-9 (Innexin;Innexin unc-9): (allele) WB:WBVar00142960

Identifier: WBPhenotype:0001364
Parent terms: is a male tail morphology variant
